CDK6 (cyclin dependent kinase 6)
Homo sapiens, KEA3, BioGRID 2021 library

Content: binding partners from BioGRID

Interacting proteins (175):
CDKN1C, HSP90AA1, GBF1, TPX2, NTRK1, TFDP1, NFATC3, LPIN1, ZSCAN1, ZNF335, CDK5R1, RBM23, PPHLN1, CCND1, EIF4ENIF1, SSBP2, EBF4, CDKN1A, LARP7, TERT, ZNF101, RUNX1, SRSF1, ACACA, SUMO1,
SOX10, CDKN2C, SENP3, SIRT1, N4BP1, TJP2, MCM2, MCM10, RCHY1, PML, UHRF2, KDELR2, FOXO3, SYNPO2, ANKRD12, SRSF11, CDK6, NF2, EZH2, BECN1, CD44, HGF, SOX5, MET, FBXO7,
H1-1, FGFR3, CDKL3, UBE2I, TRA2B, BCL11A, NUPR1, TEAD2, ELAVL1, EPHA2, APOBEC1, CBY1, CDK4, PAK4, ARNT, MAP2K5, MAP3K5, RAF1, ARAF, USP17L2, CCNE1, CBLC, TRIM28, OTP, MLLT3,
MZF1, UBE2N, KLF10, TP53, RBL2, RTF2, HSP90AA5P, CDKN2D, SRSF12, CDC37, ZNF174, CCNT1, VGLL4, CDC6, CLASRP, ABI2, ZFP36, FKBP5, LATS2, ATXN1, SRSF2, MAP2K3, RB1, CCNT2, ERBB2,
PPP2CA, WDR33, CCNI, ATF6B, SRSF7, UCHL1, PIGR, MSL3, CCND3, TRIM25, NUMA1, CCND2, PRX, GLIS2, PPM1B, POGZ, FASN, VHL, RBL1, PDGFRA, EIF2AK1, CDKN1B, CDK7, SLBP, FOXM1,
EGLN2, HIF1A, PSMA3, NIPBL, DEDD2, HSF1, AKT1, SNIP1, ELK1, TRAK1, CDKN2B, TSC1, KAT2A, VIRMA, ISL1, GLIS1, CTNNB1, PPARGC1A, UBE2W, CCNA2, CCNH, MEF2D, MAPK14, RASSF1, CASC3,
MYC, DAB1, ZMYM3, AMY2A, TRIM15, KEAP1, STK11, TNFRSF1A, KIF26B, ELOA2, FZR1, ZEB1, SORBS1, DMBT1, CDK2, AR, TRA2A, FGFR4, RBPMS, MCF2L2, CALHM5, HEXIM1, DDIT3, GRM1, CDKN2A
